Organism: Arabidopsis thaliana
Source: Gene Ontology annotations
Aspect: biological process
Evidence codes: IEA electronic annotation; IGI genetic interaction; IMP mutant phenotype

Genes annotated directly (6):
- NSI (nuclear shuttle interacting): acts upstream of or within negative effect, IMP PMID:32354877 | involved in, IMP PMID:27047496
- RR10 (response regulator 10): acts upstream of or within, IGI with RR12, RR1 PMID:18723577 | involved in, IEA
- AT5G02580 (argininosuccinate lyase): involved in, IGI with AT1G10657, GPRI1, AT3G28990, AT3G55240 PMID:38051979
- RR1 (response regulator 1): acts upstream of or within, IGI with RR12, RR10 PMID:18723577
- OMT1 (O-methyltransferase 1): acts upstream of or within negative effect, IMP PMID:32354877
- RR12 (response regulator 12): acts upstream of or within, IGI with RR1, RR10 PMID:18723577 | involved in, IEA

Further genes annotated to more specific terms (22):
- ABO1 (IKI3 family protein)
- ACDO1 (Protein kinase superfamily protein)
- ANK6 (Ankyrin repeat family protein)
- ARF10 (auxin response factor 10)
- AT1G70000 (myb-like transcription factor family protein)
- ELO1 (Paxneb protein-like protein)
- ELP2 (elongator protein 2)
- ELP6 (elongator protein 6)
- GL3 (basic helix-loop-helix (bHLH) DNA-binding superfamily protein)
- HY5 (Basic-leucine zipper (bZIP) transcription factor family protein)
- MYB113 (myb domain protein 113)
- MYB114 (myb domain protein 114)
- PAP1
- PIF3 (phytochrome interacting factor 3)
- PR5 (pathogenesis-related protein 5)
- RPN12a (regulatory particle non-ATPase 12A)
- SHW1 (short hypocotyl in white light1)
- TCP15 (TCP family transcription factor)
- TT4 (Chalcone and stilbene synthase family protein)
- TT8 (basic helix-loop-helix (bHLH) DNA-binding superfamily protein)
- UGT76C2 (UDP-glucosyl transferase 76C2)
- XIP1 (Leucine-rich repeat transmembrane protein kinase family protein)

GO term: regulation of anthocyanin metabolic process
Any process that modulates the frequency, rate or extent of chemical reactions and pathways involving anthocyanins.
Identifier: GO:0031537
Synonyms: regulation of anthocyanin metabolism
Parent terms: is a regulation of primary metabolic process
Regulates: regulates anthocyanin-containing compound metabolic process
Child terms with annotated genes: negative regulation of anthocyanin metabolic process (4); positive regulation of anthocyanin metabolic process (6); regulation of anthocyanin biosynthetic process (15); regulation of anthocyanin catabolic process (1)
